apoptosisassociated
Homo sapiens, Harmonizome dataset GeneRIF Biological Term Annotations

Set type: biological term
Association: gene-biological term associations from literature-supported statements describing functions of genes
Measurement: association by literature curation

Genes (23):
AIFM1 ARL6IP1 BAX BCL2 BID CASP1 CASP3 CASP8 CYCS DIABLO EGLN1 EGLN2 EGLN3 LMTK1 MIF MIR338 NLRP10 PIK3CA PML PPIA PYCARD TP53 XIAP
